MAPKAPK5-AS1 (Homo sapiens): relations recorded in MSigDB transcription factor motif sets

MAPKAPK5-AS1 has its expression controlled by AR; CREB1.